Organism: Mus musculus
Source: Alliance of Genome Resources disease annotations
Evidence codes: TAS traceable author statement

Associated genes (1):
- Rai1 (retinoic acid induced 1): implicated, TAS (Tg(tetO-Rai1,-EGFP)479Walz) PMID:24218365; TAS (Tg(tetO-Rai1,-EGFP)463Walz) PMID:24218365

Disease: Potocki-Lupski syndrome
A chromosomal duplication syndrome characterized by hypotonia, failure to thrive, mental retardation, pervasive developmental disorders and congenital anomalies that has material basis in contiguous gene syndrome caused by duplication of chromosome 17p11.2.
Identifier: DOID:0060853
Synonyms: 17p11.2 microduplication syndrome; chromosome 17p11.2 duplication syndrome; chromosome 17, trisomy 17p11 2; duplication 17p11.2 syndrome; duplication 17p11 2; Potocki-Lupski syndrome (dup(17)(p11.2p11.2))
Parent terms: is a Trisomy; is a Multiple Abnormalities
